Infantile Hypotonia with Psychomotor Retardation and Characteristic Facies 1
Homo sapiens, Rat Genome Database disease ontology annotations

Identifier: DOID:9008988
Synonyms: IHPRF; IHPRF1; Infantile neuroaxonal neurodegeneration with facial dysmorphism
Parent terms: is a Infantile Hypotonia with Psychomotor Retardation and Characteristic Facies
Evidence codes: IAGP association of genotype and phenotype

Genes annotated directly (2):
- TBCK (TBC1 domain containing kinase): IAGP from ClinVar PMID:25741868
- NALCN (sodium leak channel, non-selective): IAGP from ClinVar; IAGP from OMIM; IAGP from ClinVar PMID:17576681; 7 more
